Organism: Homo sapiens
Source: Probes & Drugs

Targets (16):
- FFP: biochemical pActivity 4.45
- TGR: biochemical pActivity 4.65
- HSD17B10 (hydroxysteroid 17-beta dehydrogenase 10): biochemical pActivity 5.1
- LMNA (lamin A/C): biochemical pActivity 6.25
- TDP1 (tyrosyl-DNA phosphodiesterase 1): biochemical pActivity 4.3
- MEN1 (menin 1): biochemical pActivity 4.7
- GLA (galactosidase alpha): biochemical pActivity 4.45
- GAA (alpha glucosidase): biochemical pActivity 4.5
- LEF: biochemical pActivity 6.0
- ALOX15 (arachidonate 15-lipoxygenase): biochemical pActivity 4.6
- ALOX12 (arachidonate 12-lipoxygenase, 12S type): biochemical pActivity 4.85
- CASP1 (caspase 1): biochemical pActivity 5.6
- CASP7 (caspase 7): biochemical pActivity 5.6
- KMT2A (lysine methyltransferase 2A): biochemical pActivity 4.7
- POLB (DNA polymerase beta): biochemical pActivity 4.75
- IMPA1 (inositol monophosphatase 1): biochemical pActivity 5.1

Compound: PD229843
